Organism: Homo sapiens
Source: ChEA3 tissue library, urinary
Content: genes co-expressed with the factor in samples of this tissue

Co-expressed genes (300):
RP11-962G15.2, PGAM1P13, HMGA1P5, KRT17P8, PRSS41, MED15P5, ACTL8, IFNL4P1, CEACAM16, CRPPA, POTEM, RP11-498M14.2, PRAMEF32P, OR4K13, RP11-776A13.4, SQSTM1P1, HSD17B1, FTLP13, OR4K14, ADAM2, LMTK3, CDY1B, IGLVI-42, SPATA31A5, CALML5,
C1QL1P1, SNX18P2, MED15P7, NF1P4, PRAMEF35P, RARRES2P5, CLUHP8, AKR1E2, SLC6A2, CYP2G2P, KRTAP21-4P, PRH1-PRR4, TMEM235, KLF18, U66059.29, CTC-360J11.7, IFNL4, RP11-285M22.2, TBC1D21, ADAMTS17, PPFIA3, RP11-685B14.3, SIGLEC21P, AC008984.5, OR4A2P,
RP11-163O19.11, SPTBN4, DUX4L25, B3GLCT, AC062022.1, REXO1L2P, WDR95P, RP3-406C18.1, RP5-1125M8.3, RP11-707O23.5, COX5BP8, RP11-74K11.1, GPLD1, DNAI2, H4C16, AC003958.6, CTB-159G17.4, IGLVV-66, OR4K6P, CTB-118P15.3, C3orf22, MYO18B, MARK2P14, KRTAP13-3, H2BC3,
ABCD1P2, ZAR1L, ORMDL3, NOX5, APOBR, FECHP1, CDR2L, OR5M8, CLDN3, MED15P1, CHIAP1, MICOS10-NBL1, RP13-177J6.3, BANP, IGKV2D-14, IGKV3-34, CDY17P, NDRG3, C4orf51, TNNC1, OR8J2, OR2B3, NOBOX, CH17-212P11.6, RP11-536P16.2,
AF254982.2, H4C1, PRSS22, AC005086.3, BSNDP4, ABCD1P4, NBL1, FRG2LP, H4C2, UAP1L1, SLC2AXP1, CTD-2132H18.5, DUX4L18, DKKL1P1, OR5L2, H4C6, AC016908.1, RARRES2P10, ACTL10, AC105443.2, PDLIM1P2, RP11-178C3.7, ZNF500, H3C8, SLC38A10,
HID1, PPIAP17, TMEM238, GPM6BP3, RP11-638L3.2, ELOA3DP, RP11-485B17.12, CH507-254M2.6, DUSP29, CNOT4P1, RP11-507J18.1, EML2, CH507-154B10.3, OR5M10, AC018880.1, AC007274.2, RP11-656A10.1, CCDC134, CTAG1B, STARD13, CENPB, OR4A4P, PIWIL3, TASP1, SNX25,
NUGGC, RP11-693I21.1, RP11-292I17.1, METRNL, FAM166AP6, PRMT7, RP11-161P17.2, RELL1, VILL, CHEK2P2, ZNF485, C10orf120, ZMAT5, SPATA31E3P, CLUHP11, EIF1AD, RP11-368M16.10, ARF1P1, MZB1, AC013442.1, CTD-2336O2.2, CSHL1, SPCS1, MROH5, RP11-554D14.1,
DUX4L26, RAB37, RP11-803A13.1, MRPL20, IRF2BPL, CTAG1A, OR4M1, HIRAP1, H4C3, OR10G3, KIAA0513, CRACR2B, TSKS, RP11-775L16.1, SPATA31E2P, TBC1D3P5, SLC1A6, RP11-767C4.1, CEBPA, RP11-162D9.1, DYNLL2, AC009477.7, KRT125P, GRIN2D, MRGPRG,
H2AC21, JOSD2, SLC49A3, RP11-220H4.2, H4C5, REXO1L3P, RELL2, IGLL4P, TRIM80P, RP11-173M1.3, CEP70, GAA, RP11-432M8.16, SAMD13, DEFA11P, CYP2T1P, DAGLA, GJD3, RP1-43O17.1, NF1P10, DUX4L19, GARIN5B, MAN2B2, CHST7, RAB11FIP4,
PRSS36, MTND6P10, GU182352.1, SUN2, SAPCD2P2, CLDN23, AKR1B1P6, RP11-1212A22.7, RP13-279N23.2, WIPI1, OR8K3, MTND6P17, ELK1P1, TUBB1P2, FOXJ1, NEU1, NEFHP1, H2BC8, PRRG2, PRAMEF31P, CCND3P2, OR7K1P, CT476828.20, CYB561, AC138647.1,
TTLL8, ATP5PD, AC073091.2, SPINT2, OR2G2, RP11-548K12.4, EFCAB12, DNM1P47, NR2F6, PRY2, FBXW4, AC005008.3, RP4-724P12.2, RP11-492O8.1, DUX4L45, FAM197Y6, CCDC71, RP11-21I4.2, H4C8, RP11-1021N1.1, LOC440461, FBXO9, ALDH16A1, CGB2, CT45A3,
CDC27P1, GOLGA6C, RP11-593P24.4, NPAP1P6, PLEKHH3, ZSWIM1, RP11-583F24.3, TSPY11P, CDYL, RP11-52B19.8, ST6GALNAC1, TSPY22P, RP11-32B5.5, SNTG1, RABEP2, DGCR2, ZBTB42, PPP1R37, PRR20A, PRR20B, PRR20D, PRR20E, RP11-432M8.5, QTGAL, GPR137C

Transcription factor: NKX1-1 (NK1 homeobox 1)
